Paneth cell, Intestine, Invasive adenocarcinoma
Mus musculus, CellMarker 2.0

Cell Ontology: CL:0000510
Papers: Tumor-initiating stem cell shapes its microenvironment into an immunosuppressive barrier and pro-tumorigenic niche. Cell reports 2021 (PMID 34496236)
Tissue: Intestine
Condition: Invasive adenocarcinoma

Marker genes (1):
- Defa3 (defensin, alpha, 3): experiment (PMID 34496236)
